kctd8
Homo sapiens, Harmonizome dataset GeneRIF Biological Term Annotations

potassium channel tetramerization domain containing 8.  (NCBI Entrez Gene Database, 386617)

Set type: biological term
Association: gene-biological term associations from literature-supported statements describing functions of genes
Measurement: association by literature curation

Genes (8):
BCAN, HOXD1, KCTD8, KLF11, NXPH1, POU4F1, SIM1, TCF7L1
